Organism: Arabidopsis thaliana
Source: AGRIS AtRegNet (part 2 of 4)

DAP-seq targets, PMID 27203113, continued:
AT2G25520, AT2G25530, AT2G25610, AT2G25625, AT2G25697, AT2G25737, AT2G25760, AT2G25790, AT2G25800, AT2G25830, AT2G25910, AT2G25920, AT2G25964, AT2G26050, AT2G26110, AT2G26120, AT2G26135, AT2G26240, AT2G26340, AT2G26380, AT2G26390, AT2G26440, AT2G26450, AT2G26455, AT2G26511,
AT2G26520, AT2G26690, AT2G26692, AT2G26720, AT2G26730, AT2G26840, AT2G27080, AT2G27130, AT2G27180, AT2G27240, AT2G27260, AT2G27290, AT2G27310, AT2G27389, AT2G27390, AT2G27430, AT2G27480, AT2G27500, AT2G27505, AT2G27540, AT2G27580, AT2G27660, AT2G27700, AT2G27830, AT2G27935,
AT2G28010, AT2G28020, AT2G28080, AT2G28120, AT2G28140, AT2G28200, AT2G28220, AT2G28270, AT2G28280, AT2G28370, AT2G28390, AT2G28400, AT2G28440, AT2G28450, AT2G28510, AT2G28570, AT2G28590, AT2G28600, AT2G28680, AT2G28690, AT2G28710, AT2G28780, AT2G28790, AT2G28810, AT2G28870,
AT2G28920, AT2G29000, AT2G29030, AT2G29210, AT2G29300, AT2G29360, AT2G29620, AT2G29660, AT2G29670, AT2G29770, AT2G29800, AT2G29810, AT2G29970, AT2G30050, AT2G30150, AT2G30230, AT2G30300, AT2G30320, AT2G30505, AT2G30550, AT2G30560, AT2G30660, AT2G30680, AT2G30780, AT2G30960,
AT2G31140, AT2G31218, AT2G31240, AT2G31410, AT2G31460, AT2G31560, AT2G31585, AT2G31590, AT2G31790, AT2G31850, AT2G31902, AT2G31920, AT2G31940, AT2G31945, AT2G31990, AT2G32040, AT2G32070, AT2G32150, AT2G32170, AT2G32190, AT2G32200, AT2G32210, AT2G32220, AT2G32310, AT2G32340,
AT2G32350, AT2G32380, AT2G32415, AT2G32450, AT2G32490, AT2G32520, AT2G32560, AT2G32580, AT2G32600, AT2G32710, AT2G33000, AT2G33010, AT2G33160, AT2G33180, AT2G33220, AT2G33250, AT2G33320, AT2G33400, AT2G33410, AT2G33435, AT2G33520, AT2G33550, AT2G33630, AT2G33690, AT2G33705,
AT2G33760, AT2G33793, AT2G33830, AT2G33845, AT2G33847, AT2G33855, AT2G34060, AT2G34080, AT2G34140, AT2G34170, AT2G34224, AT2G34250, AT2G34290, AT2G34300, AT2G34350, AT2G34355, AT2G34360, AT2G34370, AT2G34380, AT2G34510, AT2G34540, AT2G34585, AT2G34610, AT2G34655, AT2G34700,
AT2G34810, AT2G34820, AT2G34910, AT2G34970, AT2G34985, AT2G34990, AT2G35070, AT2G35090, AT2G35155, AT2G35200, AT2G35260, AT2G35345, AT2G35360, AT2G35390, AT2G35430, AT2G35460, AT2G35470, AT2G35540, AT2G35570, AT2G35580, AT2G35605, AT2G35615, AT2G35637, AT2G35640, AT2G35730,
AT2G35760, AT2G35765, AT2G35830, AT2G35840, AT2G35850, AT2G35880, AT2G35900, AT2G35910, AT2G35920, AT2G35945, AT2G36030, AT2G36090, AT2G36110, AT2G36130, AT2G36210, AT2G36220, AT2G36240, AT2G36260, AT2G36300, AT2G36320, AT2G36330, AT2G36430, AT2G36470, AT2G36485, AT2G36570,
AT2G36571, AT2G36580, AT2G36630, AT2G36632, AT2G36670, AT2G36680, AT2G36695, AT2G36720, AT2G36792, AT2G36885, AT2G36895, AT2G36950, AT2G36970, AT2G36980, AT2G37000, AT2G37020, AT2G37035, AT2G37100, AT2G37110, AT2G37120, AT2G37190, AT2G37200, AT2G37220, AT2G37230, AT2G37310,
AT2G37362, AT2G37370, AT2G37400, AT2G37440, AT2G37530, AT2G37555, AT2G37580, AT2G37585, AT2G37610, AT2G37650, AT2G37660, AT2G37670, AT2G37800, AT2G37830, AT2G37870, AT2G37880, AT2G37890, AT2G37930, AT2G37950, AT2G37960, AT2G37980, AT2G37990, AT2G38000, AT2G38010, AT2G38030,
AT2G38070, AT2G38090, AT2G38100, AT2G38260, AT2G38330, AT2G38410, AT2G38480, AT2G38520, AT2G38590, AT2G38695, AT2G38730, AT2G38870, AT2G38920, AT2G39000, AT2G39020, AT2G39040, AT2G39240, AT2G39280, AT2G39360, AT2G39400, AT2G39415, AT2G39430, AT2G39520, AT2G39530, AT2G39630,
AT2G39670, AT2G39710, AT2G39750, AT2G39795, AT2G39805, AT2G39870, AT2G39975, AT2G39980, AT2G40050, AT2G40085, AT2G40095, AT2G40116, AT2G40130, AT2G40200, AT2G40230, AT2G40233, AT2G40240, AT2G40250, AT2G40270, AT2G40280, AT2G40290, AT2G40360, AT2G40400, AT2G40460, AT2G40600,
AT2G40640, AT2G40760, AT2G40765, AT2G40780, AT2G40920, AT2G40990, AT2G41060, AT2G41130, AT2G41160, AT2G41170, AT2G41178, AT2G41225, AT2G41231, AT2G41312, AT2G41380, AT2G41391, AT2G41400, AT2G41410, AT2G41445, AT2G41473, AT2G41610, AT2G41710, AT2G41750, AT2G41770, AT2G41780,
AT2G41870, AT2G41890, AT2G41905, AT2G41980, AT2G41990, AT2G42005, AT2G42040, AT2G42050, AT2G42080, AT2G42150, AT2G42220, AT2G42230, AT2G42247, AT2G42270, AT2G42290, AT2G42300, AT2G42310, AT2G42320, AT2G42425, AT2G42450, AT2G42485, AT2G42490, AT2G42520, AT2G42550, AT2G42560,
AT2G42650, AT2G42760, AT2G42770, AT2G42920, AT2G42955, AT2G42990, AT2G43018, AT2G43030, AT2G43090, AT2G43140, AT2G43150, AT2G43160, AT2G43210, AT2G43220, AT2G43235, AT2G43310, AT2G43420, AT2G43460, AT2G43480, AT2G43490, AT2G43540, AT2G43550, AT2G43580, AT2G43630, AT2G43720,
AT2G43770, AT2G43800, AT2G43850, AT2G43930, AT2G44060, AT2G44120, AT2G44130, AT2G44255, AT2G44290, AT2G44340, AT2G44360, AT2G44380, AT2G44390, AT2G44410, AT2G44430, AT2G44530, AT2G44578, AT2G44600, AT2G44630, AT2G44660, AT2G44700, AT2G44730, AT2G44735, AT2G44760, AT2G44925,
AT2G44940, AT2G45040, AT2G45060, AT2G45120, AT2G45180, AT2G45290, AT2G45315, AT2G45340, AT2G45434, AT2G45460, AT2G45540, AT2G45590, AT2G45600, AT2G45610, AT2G45620, AT2G45630, AT2G45685, AT2G45710, AT2G45720, AT2G45730, AT2G45750, AT2G45780, AT2G45810, AT2G45820, AT2G45870,
AT2G45910, AT2G45940, AT2G46160, AT2G46170, AT2G46250, AT2G46300, AT2G46490, AT2G46493, AT2G46520, AT2G46535, AT2G46550, AT2G46580, AT2G46630, AT2G46640, AT2G46730, AT2G46735, AT2G46850, AT2G46900, AT2G46915, AT2G46930, AT2G46940, AT2G47020, AT2G47150, AT2G47280, AT2G47310,
AT2G47330, AT2G47340, AT2G47370, AT2G47390, AT2G47480, AT2G47530, AT2G47540, AT2G47550, AT2G47560, AT2G47610, AT2G47670, AT2G47680, AT2G47720, AT2G47740, AT2G47780, AT2G47790, AT2G47830, AT2G47844, AT2G47870, AT2G47880, AT2G47890, AT2G47895, AT2G47960, AT2G47970, AT2G48020,
AT2G48030, AT2G48075, AT2G48080, AT2G48090, AT2G48160, AT3G01060, AT3G01085, AT3G01142, AT3G01325, AT3G01350, AT3G01360, AT3G01400, AT3G01430, AT3G01472, AT3G01490, AT3G01513, AT3G01516, AT3G01560, AT3G01570, AT3G01572, AT3G01630, AT3G01690, AT3G01705, AT3G01730, AT3G01750,
AT3G01760, AT3G01810, AT3G01820, AT3G01850, AT3G01860, AT3G01920, AT3G01930, AT3G01940, AT3G01950, AT3G02010, AT3G02030, AT3G02060, AT3G02065, AT3G02070, AT3G02100, AT3G02220, AT3G02242, AT3G02250, AT3G02280, AT3G02290, AT3G02420, AT3G02590, AT3G02610, AT3G02620, AT3G02640,
AT3G02650, AT3G02700, AT3G02710, AT3G02740, AT3G02750, AT3G02760, AT3G02900, AT3G02910, AT3G02930, AT3G02960, AT3G03000, AT3G03070, AT3G03080, AT3G03100, AT3G03160, AT3G03180, AT3G03240, AT3G03270, AT3G03280, AT3G03320, AT3G03410, AT3G03420, AT3G03440, AT3G03550, AT3G03670,
AT3G03680, AT3G03726, AT3G03776, AT3G03870, AT3G03890, AT3G03920, AT3G03980, AT3G03990, AT3G04010, AT3G04040, AT3G04050, AT3G04140, AT3G04160, AT3G04270, AT3G04350, AT3G04360, AT3G04490, AT3G04500, AT3G04550, AT3G04590, AT3G04600, AT3G04640, AT3G04660, AT3G04732, AT3G04750,
AT3G04840, AT3G04890, AT3G04900, AT3G04930, AT3G04970, AT3G05100, AT3G05110, AT3G05130, AT3G05155, AT3G05180, AT3G05220, AT3G05230, AT3G05250, AT3G05300, AT3G05450, AT3G05470, AT3G05510, AT3G05545, AT3G05560, AT3G05570, AT3G05610, AT3G05625, AT3G05905, AT3G05937, AT3G05980,
AT3G05990, AT3G06035, AT3G06040, AT3G06070, AT3G06125, AT3G06130, AT3G06145, AT3G06150, AT3G06160, AT3G06170, AT3G06180, AT3G06200, AT3G06240, AT3G06310, AT3G06390, AT3G06410, AT3G06433, AT3G06440, AT3G06470, AT3G06520, AT3G06590, AT3G06620, AT3G06700, AT3G06750, AT3G06770,
AT3G06778, AT3G06780, AT3G06840, AT3G06880, AT3G06890, AT3G06970, AT3G06980, AT3G07010, AT3G07025, AT3G07120, AT3G07150, AT3G07195, AT3G07210, AT3G07250, AT3G07300, AT3G07310, AT3G07320, AT3G07340, AT3G07350, AT3G07440, AT3G07480, AT3G07540, AT3G07565, AT3G07570, AT3G07700,
AT3G07750, AT3G07760, AT3G07790, AT3G07830, AT3G07860, AT3G07870, AT3G07890, AT3G07910, AT3G07940, AT3G08000, AT3G08030, AT3G08530, AT3G08630, AT3G08636, AT3G08640, AT3G08670, AT3G08680, AT3G08810, AT3G08820, AT3G08840, AT3G08870, AT3G08920, AT3G08960, AT3G09000, AT3G09030,
AT3G09060, AT3G09080, AT3G09140, AT3G09160, AT3G09180, AT3G09190, AT3G09280, AT3G09310, AT3G09360, AT3G09385, AT3G09430, AT3G09440, AT3G09505, AT3G09540, AT3G09570, AT3G09580, AT3G09590, AT3G09630, AT3G09690, AT3G09750, AT3G09830, AT3G09850, AT3G09870, AT3G09890, AT3G09915,
AT3G09930, AT3G09980, AT3G10020, AT3G10030, AT3G10040, AT3G10080, AT3G10114, AT3G10116, AT3G10130, AT3G10190, AT3G10200, AT3G10290, AT3G10300, AT3G10330, AT3G10430, AT3G10439, AT3G10440, AT3G10470, AT3G10510, AT3G10530, AT3G10610, AT3G10680, AT3G10720, AT3G10760, AT3G10810,
AT3G10820, AT3G10840, AT3G10915, AT3G10930, AT3G10986, AT3G11070, AT3G11100, AT3G11110, AT3G11150, AT3G11180, AT3G11320, AT3G11325, AT3G11405, AT3G11415, AT3G11420, AT3G11530, AT3G11560, AT3G11580, AT3G11590, AT3G11591, AT3G11640, AT3G11690, AT3G11770, AT3G11800, AT3G11810,
AT3G11860, AT3G11930, AT3G11960, AT3G11964, AT3G12000, AT3G12050, AT3G12100, AT3G12260, AT3G12340, AT3G12345, AT3G12420, AT3G12440, AT3G12450, AT3G12460, AT3G12470, AT3G12502, AT3G12710, AT3G12830, AT3G12860, AT3G12900, AT3G12970, AT3G13040, AT3G13140, AT3G13150, AT3G13175,
AT3G13225, AT3G13227, AT3G13229, AT3G13240, AT3G13275, AT3G13310, AT3G13440, AT3G13500, AT3G13510, AT3G13560, AT3G13580, AT3G13594, AT3G13660, AT3G13670, AT3G13672, AT3G13686, AT3G13700, AT3G13740, AT3G13780, AT3G13800, AT3G13820, AT3G13845, AT3G13880, AT3G13882, AT3G13900,
AT3G13910, AT3G13950, AT3G13965, AT3G13980, AT3G14060, AT3G14067, AT3G14120, AT3G14172, AT3G14220, AT3G14240, AT3G14260, AT3G14320, AT3G14390, AT3G14395, AT3G14430, AT3G14480, AT3G14510, AT3G14560, AT3G14760, AT3G14800, AT3G14820, AT3G14830, AT3G14870, AT3G14880, AT3G14890,
AT3G14920, AT3G15040, AT3G15110, AT3G15180, AT3G15200, AT3G15240, AT3G15250, AT3G15280, AT3G15290, AT3G15357, AT3G15450, AT3G15470, AT3G15480, AT3G15520, AT3G15530, AT3G15570, AT3G15640, AT3G15680, AT3G15700, AT3G15710, AT3G15760, AT3G15780, AT3G15800, AT3G15830, AT3G15920,
AT3G16175, AT3G16200, AT3G16280, AT3G16300, AT3G16330, AT3G16350, AT3G16370, AT3G16510, AT3G16660, AT3G16670, AT3G16710, AT3G16750, AT3G16760, AT3G16800, AT3G17020, AT3G17050, AT3G17080, AT3G17100, AT3G17110, AT3G17120, AT3G17130, AT3G17152, AT3G17160, AT3G17350, AT3G17430,
AT3G17460, AT3G17580, AT3G17640, AT3G17670, AT3G17675, AT3G17712, AT3G17715, AT3G17720, AT3G17780, AT3G17850, AT3G17920, AT3G17950, AT3G18050, AT3G18145, AT3G18150, AT3G18170, AT3G18190, AT3G18215, AT3G18230, AT3G18235, AT3G18250, AT3G18280, AT3G18282, AT3G18310, AT3G18360,
AT3G18410, AT3G18535, AT3G18560, AT3G18570, AT3G18670, AT3G18770, AT3G18777, AT3G18800, AT3G18880, AT3G18930, AT3G18950, AT3G18952, AT3G19010, AT3G19020, AT3G19030, AT3G19035, AT3G19070, AT3G19080, AT3G19100, AT3G19120, AT3G19274, AT3G19320, AT3G19340, AT3G19370, AT3G19430,
AT3G19440, AT3G19460, AT3G19470, AT3G19480, AT3G19500, AT3G19508, AT3G19520, AT3G19540, AT3G19550, AT3G19620, AT3G19660, AT3G19680, AT3G19690, AT3G19880, AT3G19895, AT3G19910, AT3G19920, AT3G19990, AT3G20015, AT3G20155, AT3G20170, AT3G20360, AT3G20390, AT3G20430, AT3G20541,
AT3G20640, AT3G20650, AT3G20730, AT3G20820, AT3G20898, AT3G20975, AT3G20978, AT3G20980, AT3G20990, AT3G21040, AT3G21050, AT3G21100, AT3G21215, AT3G21290, AT3G21320, AT3G21330, AT3G21352, AT3G21360, AT3G21380, AT3G21530, AT3G21660, AT3G21670, AT3G21690, AT3G21755, AT3G21781,
AT3G21790, AT3G21791, AT3G21900, AT3G21965, AT3G22050, AT3G22057, AT3G22070, AT3G22072, AT3G22100, AT3G22121, AT3G22142, AT3G22160, AT3G22180, AT3G22230, AT3G22410, AT3G22415, AT3G22440, AT3G22490, AT3G22560, AT3G22800, AT3G22810, AT3G22920, AT3G22968, AT3G22970, AT3G23090,
AT3G23170, AT3G23245, AT3G23300, AT3G23360, AT3G23370, AT3G23450, AT3G23460, AT3G23600, AT3G23633, AT3G23645, AT3G23660, AT3G23740, AT3G23750, AT3G23760, AT3G23770, AT3G23840, AT3G23860, AT3G23940, AT3G24030, AT3G24070, AT3G24180, AT3G24190, AT3G24200, AT3G24240, AT3G24250,
AT3G24480, AT3G24506, AT3G24508, AT3G24518, AT3G24530, AT3G24570, AT3G24600, AT3G24670, AT3G24710, AT3G24760, AT3G24780, AT3G24840, AT3G24850, AT3G24860, AT3G25013, AT3G25030, AT3G25060, AT3G25130, AT3G25150, AT3G25210, AT3G25240, AT3G25260, AT3G25290, AT3G25430, AT3G25495,
AT3G25573, AT3G25577, AT3G25590, AT3G25600, AT3G25630, AT3G25640, AT3G25700, AT3G25716, AT3G25720, AT3G25725, AT3G25790, AT3G25805, AT3G25840, AT3G25850, AT3G25870, AT3G25950, AT3G25960, AT3G25970, AT3G26110, AT3G26130, AT3G26470, AT3G26490, AT3G26510, AT3G26580, AT3G26590,
AT3G26610, AT3G26612, AT3G26700, AT3G26720, AT3G26730, AT3G26750, AT3G26770, AT3G26775, AT3G26782, AT3G26930, AT3G26935, AT3G26950, AT3G27025, AT3G27027, AT3G27110, AT3G27130, AT3G27140, AT3G27180, AT3G27250, AT3G27270, AT3G27283, AT3G27330, AT3G27360, AT3G27400, AT3G27410,
AT3G27415, AT3G27416, AT3G27420, AT3G27610, AT3G27640, AT3G27770, AT3G27809, AT3G27870, AT3G27880, AT3G28040, AT3G28140, AT3G28160, AT3G28193, AT3G28200, AT3G28220, AT3G28270, AT3G28330, AT3G28430, AT3G28590, AT3G28700, AT3G28720, AT3G28750, AT3G28780, AT3G28830, AT3G28950,
AT3G28980, AT3G29033, AT3G29037, AT3G29060, AT3G29156, AT3G29240, AT3G29300, AT3G29310, AT3G29330, AT3G29375, AT3G29515, AT3G29644, AT3G29680, AT3G29773, AT3G29776, AT3G30250, AT3G30281, AT3G30380, AT3G30415, AT3G30460, AT3G30582, AT3G30650, AT3G30737, AT3G30748, AT3G30834,
AT3G30838, AT3G30841, AT3G31314, AT3G31420, AT3G31425, AT3G32036, AT3G32389, AT3G32465, AT3G32896, AT3G32962, AT3G33004, AT3G33055, AT3G33103, AT3G33118, AT3G33127, AT3G33530, AT3G33575, AT3G36659, AT3G41761, AT3G41768, AT3G41979, AT3G42057, AT3G42148, AT3G42150, AT3G42180,
AT3G42431, AT3G42645, AT3G42660, AT3G42718, AT3G42800, AT3G42950, AT3G43110, AT3G43180, AT3G43220, AT3G43230, AT3G43250, AT3G43270, AT3G43315, AT3G43520, AT3G43540, AT3G43580, AT3G43583, AT3G43610, AT3G43630, AT3G43652, AT3G43660, AT3G43690, AT3G44050, AT3G44140, AT3G44150,
AT3G44190, AT3G44280, AT3G44326, AT3G44400, AT3G44425, AT3G44430, AT3G44610, AT3G44705, AT3G44710, AT3G44798, AT3G44820, AT3G44830, AT3G44850, AT3G44950, AT3G44970, AT3G45050, AT3G45180, AT3G45210, AT3G45230, AT3G45256, AT3G45310, AT3G45390, AT3G45420, AT3G45443, AT3G45460,
AT3G45540, AT3G45638, AT3G45660, AT3G45680, AT3G45720, AT3G45730, AT3G45740, AT3G45770, AT3G45810, AT3G45820, AT3G45830, AT3G45840, AT3G45880, AT3G45965, AT3G46070, AT3G46110, AT3G46280, AT3G46300, AT3G46310, AT3G46350, AT3G46360, AT3G46380, AT3G46385, AT3G46420, AT3G46430,
AT3G46570, AT3G46585, AT3G46630, AT3G46990, AT3G47010, AT3G47030, AT3G47080, AT3G47190, AT3G47341, AT3G47400, AT3G47580, AT3G47670, AT3G47800, AT3G47830, AT3G47875, AT3G47910, AT3G47980, AT3G48020, AT3G48030, AT3G48120, AT3G48240, AT3G48450, AT3G48460, AT3G48490, AT3G48510,
AT3G48515, AT3G48550, AT3G48600, AT3G48760, AT3G48800, AT3G48860, AT3G48950, AT3G48960, AT3G48980, AT3G49060, AT3G49140, AT3G49162, AT3G49200, AT3G49220, AT3G49230, AT3G49270, AT3G49300, AT3G49350, AT3G49370, AT3G49400, AT3G49440, AT3G49490, AT3G49560, AT3G49630, AT3G49640,
AT3G49645, AT3G49650, AT3G49668, AT3G49725, AT3G49796, AT3G49820, AT3G49900, AT3G49925, AT3G49930, AT3G49950, AT3G50120, AT3G50130, AT3G50140, AT3G50210, AT3G50230, AT3G50250, AT3G50301, AT3G50340, AT3G50370, AT3G50376, AT3G50380, AT3G50390, AT3G50560, AT3G50580, AT3G50620,
AT3G50650, AT3G50651, AT3G50682, AT3G50685, AT3G50790, AT3G50835, AT3G50860, AT3G50880, AT3G50900, AT3G50910, AT3G50925, AT3G50940, AT3G51090, AT3G51120, AT3G51130, AT3G51180, AT3G51190, AT3G51230, AT3G51238, AT3G51270, AT3G51290, AT3G51360, AT3G51370, AT3G51450, AT3G51500,
AT3G51510, AT3G51580, AT3G51632, AT3G51660, AT3G51720, AT3G51750, AT3G51870, AT3G51890, AT3G51930, AT3G51950, AT3G51990, AT3G52030, AT3G52060, AT3G52105, AT3G52155, AT3G52210, AT3G52260, AT3G52320, AT3G52390, AT3G52440, AT3G52460, AT3G52470, AT3G52480, AT3G52490, AT3G52500,
AT3G52561, AT3G52605, AT3G52610, AT3G52630, AT3G52680, AT3G52710, AT3G52740, AT3G52760, AT3G52790, AT3G52800, AT3G52860, AT3G52870, AT3G52955, AT3G52960, AT3G53010, AT3G53040, AT3G53140, AT3G53190, AT3G53380, AT3G53430, AT3G53560, AT3G53600, AT3G53650, AT3G53730, AT3G53820,
AT3G53830, AT3G53840, AT3G53930, AT3G53940, AT3G53950, AT3G53960, AT3G53965, AT3G53970, AT3G53980, AT3G53990, AT3G54040, AT3G54130, AT3G54200, AT3G54210, AT3G54240, AT3G54250, AT3G54290, AT3G54366, AT3G54390, AT3G54450, AT3G54460, AT3G54510, AT3G54580, AT3G54630, AT3G54802,
AT3G54925, AT3G54940, AT3G55020, AT3G55070, AT3G55140, AT3G55180, AT3G55350, AT3G55390, AT3G55420, AT3G55430, AT3G55470, AT3G55485, AT3G55550, AT3G55580, AT3G55690, AT3G55700, AT3G55720, AT3G55760, AT3G55780, AT3G55790, AT3G55810, AT3G55840, AT3G55870, AT3G55920, AT3G55940,
AT3G56030, AT3G56060, AT3G56140, AT3G56160, AT3G56200, AT3G56260, AT3G56270, AT3G56300, AT3G56350, AT3G56360, AT3G56370, AT3G56420, AT3G56460, AT3G56510, AT3G56600, AT3G56740, AT3G56750, AT3G56770, AT3G56790, AT3G56810, AT3G56880, AT3G56900, AT3G57030, AT3G57070, AT3G57100,
AT3G57110, AT3G57120, AT3G57210, AT3G57310, AT3G57340, AT3G57380, AT3G57400, AT3G57420, AT3G57450, AT3G57470, AT3G57490, AT3G57500, AT3G57540, AT3G57580, AT3G57590, AT3G57640, AT3G57750, AT3G57780, AT3G57785, AT3G57790, AT3G57830, AT3G57890, AT3G57980, AT3G57990, AT3G58090,
AT3G58110, AT3G58140, AT3G58180, AT3G58470, AT3G58520, AT3G58630, AT3G58640, AT3G58660, AT3G58795, AT3G58860, AT3G58980, AT3G59000, AT3G59052, AT3G59068, AT3G59110, AT3G59290, AT3G59300, AT3G59640, AT3G59660, AT3G59680, AT3G59850, AT3G59880, AT3G59890, AT3G59940, AT3G59980,
AT3G60060, AT3G60110, AT3G60200, AT3G60245, AT3G60270, AT3G60300, AT3G60318, AT3G60320, AT3G60328, AT3G60380, AT3G60410, AT3G60420, AT3G60440, AT3G60480, AT3G60490, AT3G60610, AT3G60670, AT3G60690, AT3G60730, AT3G60780, AT3G60800, AT3G60810, AT3G60897, AT3G60910, AT3G60960,
AT3G60965, AT3G60966, AT3G60980, AT3G61020, AT3G61180, AT3G61200, AT3G61260, AT3G61300, AT3G61310, AT3G61420, AT3G61480, AT3G61490, AT3G61540, AT3G61550, AT3G61560, AT3G61680, AT3G61690, AT3G61720, AT3G61721, AT3G61790, AT3G61800, AT3G61820, AT3G61826, AT3G61829, AT3G61870,
AT3G61920, AT3G61950, AT3G61960, AT3G62000, AT3G62070, AT3G62160, AT3G62200, AT3G62260, AT3G62529, AT3G62560, AT3G62570, AT3G62590, AT3G62620, AT3G62710, AT3G62725, AT3G62780, AT3G62810, AT3G62820, AT3G63020, AT3G63095, AT3G63210, AT3G63220, AT3G63240, AT3G63270, AT3G63390,
AT3G63445, AT3G63540, AT4G00030, AT4G00160, AT4G00225, AT4G00238, AT4G00300, AT4G00305, AT4G00350, AT4G00390, AT4G00467, AT4G00520, AT4G00530, AT4G00560, AT4G00590, AT4G00755, AT4G00840, AT4G00870, AT4G00890, AT4G00893, AT4G00905, AT4G00955, AT4G00980, AT4G01000, AT4G01023,
AT4G01040, AT4G01110, AT4G01140, AT4G01200, AT4G01230, AT4G01240, AT4G01270, AT4G01328, AT4G01330, AT4G01400, AT4G01410, AT4G01460, AT4G01505, AT4G01530, AT4G01533, AT4G01590, AT4G01610, AT4G01650, AT4G01670, AT4G01703, AT4G01810, AT4G01860, AT4G01865, AT4G01870, AT4G01985,
AT4G02010, AT4G02040, AT4G02090, AT4G02100, AT4G02160, AT4G02250, AT4G02317, AT4G02320, AT4G02325, AT4G02340, AT4G02360, AT4G02370, AT4G02410, AT4G02420, AT4G02425, AT4G02540, AT4G02550, AT4G02650, AT4G02655, AT4G02660, AT4G02690, AT4G02720, AT4G02820, AT4G02940, AT4G03010,
AT4G03100, AT4G03260, AT4G03340, AT4G03364, AT4G03370, AT4G03460, AT4G03470, AT4G03480, AT4G03565, AT4G03600, AT4G03620, AT4G03816, AT4G03820, AT4G03823, AT4G03824, AT4G03890, AT4G03965, AT4G04120, AT4G04221, AT4G04601, AT4G04632, AT4G04745, AT4G04925, AT4G04940, AT4G04972,
AT4G04990, AT4G05030, AT4G05070, AT4G05090, AT4G05150, AT4G05160, AT4G05260, AT4G05310, AT4G05400, AT4G05460, AT4G05470, AT4G05475, AT4G05497, AT4G05500, AT4G05523, AT4G05540, AT4G05556, AT4G06534, AT4G06542, AT4G06550, AT4G06594, AT4G06599, AT4G06700, AT4G06720, AT4G06744,
AT4G07516, AT4G07520, AT4G07605, AT4G07733, AT4G07820, AT4G07825, AT4G07915, AT4G07931, AT4G07950, AT4G07965, AT4G07970, AT4G07990, AT4G08033, AT4G08090, AT4G08110, AT4G08170, AT4G08210, AT4G08230, AT4G08310, AT4G08330, AT4G08340, AT4G08380, AT4G08455, AT4G08460, AT4G08540,
AT4G08555, AT4G08580, AT4G08710, AT4G08740, AT4G08800, AT4G08850, AT4G08867, AT4G08895, AT4G08949, AT4G08960, AT4G09090, AT4G09120, AT4G09160, AT4G09340, AT4G09432, AT4G09560, AT4G09580, AT4G09630, AT4G09640, AT4G09649, AT4G09670, AT4G09760, AT4G09830, AT4G09840, AT4G10030,
AT4G10130, AT4G10170, AT4G10270, AT4G10330, AT4G10390, AT4G10500, AT4G10530, AT4G10600, AT4G10630, AT4G10650, AT4G10690, AT4G10695, AT4G10720, AT4G10730, AT4G10750, AT4G10895, AT4G10925, AT4G10950, AT4G11040, AT4G11100, AT4G11177, AT4G11190, AT4G11210, AT4G11230, AT4G11270,
AT4G11290, AT4G11300, AT4G11310, AT4G11320, AT4G11400, AT4G11410, AT4G11430, AT4G11450, AT4G11550, AT4G11570, AT4G11655, AT4G11790, AT4G11845, AT4G11870, AT4G11876, AT4G11950, AT4G12050, AT4G12065, AT4G12170, AT4G12240, AT4G12270, AT4G12290, AT4G12360, AT4G12410, AT4G12432,
AT4G12450, AT4G12520, AT4G12540, AT4G12590, AT4G12640, AT4G12650, AT4G12710, AT4G12780, AT4G12790, AT4G12825, AT4G12950, AT4G12980, AT4G13070, AT4G13100, AT4G13110, AT4G13120, AT4G13270, AT4G13370, AT4G13400, AT4G13440, AT4G13490, AT4G13590, AT4G13600, AT4G13615, AT4G13630,
AT4G13710, AT4G13720, AT4G13730, AT4G13760, AT4G13840, AT4G13990, AT4G14000, AT4G14090, AT4G14100, AT4G14104, AT4G14135, AT4G14190, AT4G14200, AT4G14225, AT4G14240, AT4G14260, AT4G14270, AT4G14280, AT4G14300, AT4G14301, AT4G14330, AT4G14360, AT4G14380, AT4G14403, AT4G14620,
AT4G14622, AT4G14730, AT4G14740, AT4G14819, AT4G14900, AT4G14905, AT4G14930, AT4G14970, AT4G14980, AT4G14990, AT4G15040, AT4G15120, AT4G15150, AT4G15160, AT4G15240, AT4G15260, AT4G15270, AT4G15450, AT4G15460, AT4G15520, AT4G15620, AT4G15650, AT4G15670, AT4G15700, AT4G15730,
AT4G15740, AT4G15750, AT4G15765, AT4G15770, AT4G15820, AT4G15840, AT4G15890, AT4G15930, AT4G15955, AT4G15960, AT4G15970, AT4G15980, AT4G16024, AT4G16040, AT4G16060, AT4G16070, AT4G16140, AT4G16190, AT4G16240, AT4G16260, AT4G16360, AT4G16442, AT4G16450, AT4G16490, AT4G16500,
AT4G16530, AT4G16550, AT4G16563, AT4G16630, AT4G16640, AT4G16670, AT4G16680, AT4G16695, AT4G16750, AT4G16770, AT4G16790, AT4G16830, AT4G16920, AT4G16980, AT4G17070, AT4G17100, AT4G17140, AT4G17260, AT4G17310, AT4G17350, AT4G17420, AT4G17430, AT4G17440, AT4G17453, AT4G17470,
AT4G17560, AT4G17587, AT4G17610, AT4G17680, AT4G17700, AT4G17718, AT4G17760, AT4G17790, AT4G17800, AT4G17810, AT4G17840, AT4G17920, AT4G17940, AT4G17950, AT4G17975, AT4G17990, AT4G18000, AT4G18030, AT4G18100, AT4G18280, AT4G18340, AT4G18372, AT4G18380, AT4G18422, AT4G18425,
AT4G18520, AT4G18530, AT4G18570, AT4G18650, AT4G18660, AT4G18670, AT4G18900, AT4G18930, AT4G18940, AT4G19010, AT4G19070, AT4G19130, AT4G19140, AT4G19150, AT4G19191, AT4G19270, AT4G19370, AT4G19380, AT4G19390, AT4G19400, AT4G19410, AT4G19420, AT4G19430, AT4G19450, AT4G19452

Transcription factor: AT1G71450
